# antibacterial humoral response

Organism: Bos taurus
Source: Gene Ontology annotations
Aspect: biological process
Evidence codes: IBA biological aspect of ancestor; IDA direct assay; IEA electronic annotation; ISS sequence or structural similarity

An immune response against bacteria mediated through a body fluid. Examples of this process are the antibacterial humoral responses in Mus musculus and Drosophila melanogaster.

Genes annotated directly (8):
- PXDN (peroxidasin): involved in, IEA
- H2BC11 (H2B clustered histone 11): involved in, IEA
- LPO (lactoperoxidase): involved in, IDA PMID:348097; IBA; IEA
- RNASE6 (ribonuclease A family member 6): involved in, IBA; IEA
- PLA2G1B (phospholipase A2 group IB): involved in, IEA
- BPIFA1 (BPI fold containing family A member 1): involved in, ISS; IBA; IEA
- LTF (lactotransferrin): involved in, IDA PMID:1599934; IEA; IBA
- RNASE4 (ribonuclease A family member 4): involved in, ISS; IEA

Genes annotated directly: involved in, IBA (22):
A0A3Q1LPG0, A0A3Q1LTY4, A0A3Q1M3L6, ANG, F1MJU1, G3MWH4, G3MX02, G3N080, G3N0F3, H2AC12, H2BC12, H2BC15, H2BC26, LOC512548, P62808, TF, WFDC10A, WFDC10B, WFDC15B, WFDC18, WFDC3, WFDC5

Further genes annotated to more specific terms (3):
ELANE, KLK5, KLK7

Identifier: GO:0019731
Parent terms: is a antimicrobial humoral response; is a defense response to bacterium
Child terms with annotated genes: antibacterial peptide production (3)
